GO term: salivary gland morphogenesis
Species: Homo sapiens
Database: Gene Ontology annotations
Description: The process in which the anatomical structures of the salivary gland are generated and organized.
Identifier: GO:0007435
Parent terms: is a gland morphogenesis; part of salivary gland development
Child terms with annotated genes: branching involved in salivary gland morphogenesis (1); epithelial cell proliferation involved in salivary gland morphogenesis (2)
Aspect: biological process
Evidence codes: IEA electronic annotation; IEP expression pattern

Genes annotated directly (3):
- TGFB1 (transforming growth factor beta 1): involved in, IEP PMID:18080134; IEA
- TGFB2 (transforming growth factor beta 2): involved in, IEP PMID:18080134; IEA
- TGFB3 (transforming growth factor beta 3): involved in, IEP PMID:18080134; IEA

Further genes annotated to more specific terms (2):
FGFR2 NKX3-1
